# Cataract-intellectual disability-hypogonadism syndrome

Organism: Homo sapiens
Source: Orphanet rare diseases and associated genes

A rare, genetic, multiple congenital anomalies/dysmorphic syndrome characterized by congenital cataract, mild-to-severe intellectual disability and characteristic facial dysmorphism including ptosis, deep-set eyes, wide nasal bridge, macrotia and micrognathia. Common clinical features include brain abnormalities, microcephaly, short stature, hypogonadism, external genital hypoplasia and skeletal abnormalities. Spastic diplegia can sometimes occur.

Associated genes (2):
- RAB3GAP1 (RAB3 GTPase activating protein catalytic subunit 1): disease-causing germline mutation(s) (loss of function), PMID:23420520
- RAB3GAP2 (RAB3 GTPase activating non-catalytic protein subunit 2): disease-causing germline mutation(s) (loss of function), PMID:23420520

Identifier: ORPHA:1387
Parent terms: is a Multiple congenital anomalies/dysmorphic syndrome-intellectual disability; is a Genetic multiple congenital anomalies/dysmorphic syndrome-intellectual disability; is a Syndromic genetic cataract; is a Rare disorder with multisystemic involvement and congenital hypogonadotropic hypogonadism; is a Syndromic cataract
